Organism: Homo sapiens
Source: Enrichr library Rare Diseases AutoRIF ARCHS4 Predictions
Set type: genes associated with a disease
Resource: https://amp.pharm.mssm.edu/geneshot/

Genes (200):
ABCC1, ABCD1, ABL1, ACIN1, AKT1, AKT1S1, AMPD3, ANAPC2, ANKRD52, AP1B1, AP3D1, APH1A, ARFGAP1, ARHGEF11, ARHGEF2, ATP13A1, ATXN2L, ATXN7L3, BAG6, BAX, BCL3, BLTP2, C1QC, CAPNS1, CARM1,
CCAR2, CCDC71, CEBPB, CHERP, CHMP4B, CHPF2, CLASRP, CLCN7, CLPTM1, CLUH, CMTR1, CNOT3, CPSF7, CTSB, CTSD, CTSZ, DCAF15, DHX37, DHX38, DNM2, DOT1L, EHD1, EIF3B, EIF4G1, ELF4,
EMILIN2, EML3, EPOP, ERF, FBRS, FBXL19, FCGRT, FLII, FURIN, GAA, GAK, GANAB, GATAD2A, GCN1, GNAI2, GNB2, GRAMD1A, GRINA, GRN, HCFC1, HIRA, HNRNPL, HNRNPUL1, HTT, ICAM1,
IER3, INCENP, INF2, INPPL1, INTS1, IRAK1, ISY1-RAB43, KDM5C, KHSRP, KLF16, LAMP1, LASP1, LONP1, LRRC59, MAFG, MAN2B1, MAPKAPK2, MED15, MGAT1, MINK1, MOGS, MSC, MYO9B, NACC1, NAGLU,
NCOR2, NECTIN2, NELFB, NFKB2, NINJ1, NOP9, NUCB1, OGFR, P4HB, PBX2, PCNX3, PFKFB3, PHRF1, PIEZO1, PIM3, PLEKHM2, PLEKHO2, PLXNB2, PLXND1, PNPLA6, POM121, PPARD, PPIF, PPP1R12C, PPP6R1,
PRKCSH, PRPF19, PRPF8, PRRC2A, PSAP, PSMD3, PTBP1, PTPN1, PTPN23, RAB35, RAB5C, RAPGEF1, RAVER1, RELB, REXO1, RPTOR, SART1, SBF1, SBNO2, SCAF1, SDF4, SEC16A, SEC61A1, SEPTIN9, SF1,
SIGLEC1, SIRPA, SLC15A3, SLC39A7, SLC4A2, SMG5, SND1, SNRNP70, SPHK1, SRC, SRCAP, SRRM2, SRRT, STAB1, STK40, STRN4, SUPT5H, SUPT6H, SYMPK, SZRD1, TAF15, TAOK2, TBC1D2B, TFE3, TGFB1,
TICAM1, TLN1, TMEM259, TMEM63B, TNIP1, TOM1, TPCN1, TRIM25, TRIM28, TRIP10, TTYH3, U2AF2, UBR4, UPF1, USF2, USP19, VAC14, VARS1, WDR1, WDR81, XAB2, ZC3H12A, ZC3H7B, ZDHHC5, ZNF865

Gene list: Synovial cancer
